Compounds and their targets, DGIdb
Organism: Homo sapiens

CART-10 cells: MME (TTD)
SAMPATRILAT: MME (TTD)
SLV-334: MME (TTD); ECE1 (TTD)
PL37: MME (TTD, TdgClinicalTrial); ANPEP (TdgClinicalTrial)
SACUBITRIL: MME (inhibitor; ChEMBL)
RACECADOTRIL: MME (inhibitor; ChEMBL)
CANDOXATRILAT: MME (inhibitor; GuideToPharmacology)
SACUBITRILAT: MME (inhibitor; GuideToPharmacology)
FASIDOTRILAT: MME (inhibitor; GuideToPharmacology); ACE (inhibitor; GuideToPharmacology)
COMPOUND 1A [PMID: 25692029]: MME (inhibitor; GuideToPharmacology); ANPEP (inhibitor; GuideToPharmacology); LTA4H (inhibitor; GuideToPharmacology)
KC-12615: MME (inhibitor; GuideToPharmacology); ECE1 (inhibitor; GuideToPharmacology)
KELATORPHAN: MME (inhibitor; GuideToPharmacology); LTA4H (inhibitor; GuideToPharmacology)
CANDOXATRIL: MME (inhibitor; GuideToPharmacology, TEND, TTD, TdgClinicalTrial); ACE (TEND, TdgClinicalTrial)
PENTOSAN POLYSULFATE SODIUM: MMP1 (NCI); LIPC (NCI)
CIPEMASTAT: MMP1 (inhibitor; GuideToPharmacology); MMP8 (TTD)
CM-352: MMP10 (inhibitor; GuideToPharmacology); MMP3 (inhibitor; GuideToPharmacology)
COMPOUND 10 [PMID: 18790648]: MMP11 (inhibitor; GuideToPharmacology)
FP-025: MMP12 (TTD)
PMID29130358-Compound-Figure17(11): MMP12 (TTD); MMP9 (TTD)
PMID29130358-Compound-Figure17(10): MMP12 (TTD); MMP9 (TTD)
PMID29130358-Compound-Figure17(12): MMP12 (TTD); MMP9 (TTD)
COMPOUND 1 [PMID: 24900526]: MMP12 (inhibitor; GuideToPharmacology)
RXP470.1: MMP12 (inhibitor; GuideToPharmacology)
COMPOUND 20 [PMID: 22153340]: MMP12 (inhibitor; GuideToPharmacology)
COMPOUND 5  [PMID: 24900526]: MMP12 (inhibitor; GuideToPharmacology)
PMID17935984C1: MMP13 (TTD)
PMID29130358-Compound-Figure16(9c): MMP13 (TTD); MMP2 (TTD)
PMID29130358-Compound-Figure16(9a): MMP13 (TTD); MMP2 (TTD)
PMID29130358-Compound-Figure16(9b): MMP13 (TTD); MMP2 (TTD)
PMID29130358-Compound-Figure18(14): MMP13 (TTD); MMP2 (TTD)
PMID29130358-Compound-Figure18(14a): MMP13 (TTD); MMP2 (TTD); MMP9 (TTD)
APRATASTAT: MMP13 (inhibitor; ChEMBL, GuideToPharmacology, TTD); MMP1 (inhibitor; GuideToPharmacology); ADAM17 (inhibitor; ChEMBL, GuideToPharmacology, TTD)
COMPOUND 15 [PMID: 22017539]: MMP13 (inhibitor; GuideToPharmacology)
5-(2-ETHOXYETHYL)-5-[4-(4-FLUOROPHENOXY)PHENOXY]PYRIMIDINE-2,4,6(1H,3H,5H)-TRIONE: MMP13 (inhibitor; GuideToPharmacology)
PF-152: MMP13 (inhibitor; GuideToPharmacology)
WAY170523: MMP13 (inhibitor; GuideToPharmacology)
[18F]FMBP: MMP13 (inhibitor; GuideToPharmacology)
CL82198: MMP13 (inhibitor; GuideToPharmacology)
BT-1718: MMP14 (TTD)
COMPOUND 29E [PMID: 23631440]: MMP14 (inhibitor; GuideToPharmacology); MMP9 (inhibitor; GuideToPharmacology)
